Organism: Mus musculus
Source: Gene Ontology annotations
Aspect: biological process
Evidence codes: IBA biological aspect of ancestor; IDA direct assay; IEA electronic annotation

Genes annotated directly (2):
- Gmfb (glia maturation factor, beta): involved in, IEA; IBA
- Gmfg (glia maturation factor, gamma): acts upstream of or within, IDA PMID:23727094 | involved in, IEA; IBA

GO term: actin filament debranching
An actin filament severing process that results in the removal of actin filament branches specifically at the branch points.
Identifier: GO:0071846
Parent terms: is a actin filament severing
